# Neuralgia, Iliohypogastric Nerve

Organism: Homo sapiens
Source: DisGeNET, curated associations
Class: Disease or Syndrome

Associated genes (16):
- AGER (advanced glycosylation end-product specific receptor): score 0.30; CTD; 1 papers
- CACNA2D1 (calcium voltage-gated channel auxiliary subunit alpha2delta 1): score 0.30; CTD; 4 papers
- CYP17A1 (cytochrome P450 family 17 subfamily A member 1): score 0.30; CTD; 1 papers
- GFRA1 (GDNF family receptor alpha 1): score 0.30; CTD; 1 papers
- GRM5 (glutamate metabotropic receptor 5): score 0.30; CTD; 1 papers
- HMGB1 (high mobility group box 1): score 0.30; CTD; 1 papers
- HTR2C (5-hydroxytryptamine receptor 2C): score 0.30; CTD; 1 papers
- NTRK1 (neurotrophic receptor tyrosine kinase 1): score 0.30; CTD; 1 papers
- OPRM1 (opioid receptor mu 1): score 0.30; CTD; 2 papers
- PRKG1 (protein kinase cGMP-dependent 1): score 0.30; CTD; 1 papers
- SCN9A (sodium voltage-gated channel alpha subunit 9): score 0.30; CTD; 1 papers
- SCN10A (sodium voltage-gated channel alpha subunit 10): score 0.30; CTD; 1 papers
- TAC1 (tachykinin precursor 1): score 0.30; CTD; 1 papers
- TNF (tumor necrosis factor): score 0.30; CTD; 1 papers
- CXCR4 (C-X-C motif chemokine receptor 4): score 0.30; CTD; 1 papers
- GAL (galanin and GMAP prepropeptide): score 0.30; CTD; 1 papers

UMLS: C0423712
